Organism: Homo sapiens
Source: miEAA, GO Annotations indirect mature

microRNAs (125):
hsa-miR-1-3p, hsa-miR-106a-5p, hsa-miR-106b-5p, hsa-miR-1226-3p, hsa-miR-124-3p, hsa-miR-125a-3p, hsa-miR-1273h-5p, hsa-miR-1286, hsa-miR-129-5p, hsa-miR-130a-3p, hsa-miR-130b-3p, hsa-miR-1324, hsa-miR-134-5p, hsa-miR-140-3p, hsa-miR-144-5p, hsa-miR-1468-3p, hsa-miR-148a-3p, hsa-miR-149-3p, hsa-miR-16-5p, hsa-miR-17-5p, hsa-miR-181b-2-3p, hsa-miR-181b-3p, hsa-miR-18a-3p, hsa-miR-193b-3p, hsa-miR-197-3p,
hsa-miR-20a-5p, hsa-miR-20b-5p, hsa-miR-218-5p, hsa-miR-2392, hsa-miR-23a-5p, hsa-miR-23b-5p, hsa-miR-2681-5p, hsa-miR-26b-5p, hsa-miR-27a-3p, hsa-miR-27b-3p, hsa-miR-301a-3p, hsa-miR-301b-3p, hsa-miR-30b-3p, hsa-miR-3117-5p, hsa-miR-3118, hsa-miR-3119, hsa-miR-3190-5p, hsa-miR-34a-5p, hsa-miR-34c-3p, hsa-miR-3605-5p, hsa-miR-3609, hsa-miR-3616-5p, hsa-miR-3652, hsa-miR-3666, hsa-miR-3689a-3p,
hsa-miR-3689b-3p, hsa-miR-3689c, hsa-miR-378a-5p, hsa-miR-3934-5p, hsa-miR-4272, hsa-miR-4282, hsa-miR-4295, hsa-miR-432-5p, hsa-miR-4420, hsa-miR-4430, hsa-miR-449b-3p, hsa-miR-4505, hsa-miR-4506, hsa-miR-4524b-3p, hsa-miR-454-3p, hsa-miR-4681, hsa-miR-4701-5p, hsa-miR-4722-5p, hsa-miR-4728-5p, hsa-miR-4753-5p, hsa-miR-4763-5p, hsa-miR-4768-3p, hsa-miR-4794, hsa-miR-4795-5p, hsa-miR-4796-3p,
hsa-miR-484, hsa-miR-497-3p, hsa-miR-5000-5p, hsa-miR-5001-3p, hsa-miR-5002-3p, hsa-miR-519a-3p, hsa-miR-519b-3p, hsa-miR-519c-3p, hsa-miR-519d-3p, hsa-miR-520a-5p, hsa-miR-525-5p, hsa-miR-526b-3p, hsa-miR-548ah-5p, hsa-miR-548aj-5p, hsa-miR-548aw, hsa-miR-548f-5p, hsa-miR-548g-5p, hsa-miR-548x-5p, hsa-miR-5580-5p, hsa-miR-561-5p, hsa-miR-5690, hsa-miR-573, hsa-miR-5787, hsa-miR-588, hsa-miR-625-5p,
hsa-miR-664a-5p, hsa-miR-6746-5p, hsa-miR-6747-3p, hsa-miR-6768-3p, hsa-miR-6771-5p, hsa-miR-6776-3p, hsa-miR-6778-3p, hsa-miR-6779-5p, hsa-miR-6780a-5p, hsa-miR-6785-5p, hsa-miR-6790-3p, hsa-miR-6799-5p, hsa-miR-6821-3p, hsa-miR-6842-3p, hsa-miR-6871-5p, hsa-miR-6883-5p, hsa-miR-6894-3p, hsa-miR-6894-5p, hsa-miR-7106-5p, hsa-miR-764, hsa-miR-8055, hsa-miR-873-5p, hsa-miR-889-5p, hsa-miR-92b-3p, hsa-miR-93-5p

microRNA set: tRNA-specific adenosine deaminase activity (GO:0008251)
